Organism: Homo sapiens
Source: Enrichr library BioPlex 2017
Set type: proteins that physically interact with the named protein or belong to its complex
Resource: http://bioplex.hms.harvard.edu/

Genes (17):
ACAD11, ADCY9, B2M, DLGAP5, GLRB, METAP2, NOP58, PIP4K2A, PIP4K2B, RAN, RANBP2, RANGAP1, RGPD2, RGPD5, RGPD8, SDAD1, UBE2I

Gene set: TMEM194A
